GO term: dynactin complex
Species: Bos taurus
Database: Gene Ontology annotations
Description: A 20S multiprotein assembly of total mass about 1.2 MDa that activates dynein-based activity in vivo. A large structural component of the complex is an actin-like 40 nm filament composed of actin-related protein, to which other components attach.
Identifier: GO:0005869
Parent terms: is a microtubule associated complex; part of actin cytoskeleton
Aspect: cellular component
Evidence codes: IBA biological aspect of ancestor; IEA electronic annotation

Genes annotated directly (6):
- ACTR10 (actin related protein 10): part of, IBA
- ACTR1B (actin related protein 1B): part of, IBA
- DCTN2 (dynactin subunit 2): part of, IEA; IBA
- DCTN3 (dynactin subunit 3): part of, IEA; IBA
- DCTN4 (dynactin subunit 4): part of, IEA
- DCTN6 (dynactin subunit 6): part of, IEA; IBA
